CORO6
Homo sapiens, Enrichr library BioPlex 2017

Set type: proteins that physically interact with the named protein or belong to its complex
Resource: http://bioplex.hms.harvard.edu/

Genes (15):
BBLN CORO1A CORO1B CORO1C IFT81 KAT14 NBR1 PCGF6 POC1A TACC3 TIGD5 TNIP1 TRIOBP UACA ZNF318
